Organism: Homo sapiens
Source: ChEA3 tissue library, osteoblast
Content: genes co-expressed with the factor in samples of this tissue

Co-expressed genes (300):
ALG6, ZFP37, ZNF260, EFR3A, ZNF322, MAP10, FAN1, THUMPD3, KLHL9, ZNF623, ZNF879, BBS12, GAREM1, ELMOD2, COG5, FBXO30, ZNF18, ATAD1, DNAJB14, PAPSS1, ZNF287, USP38, CCDC126, COG3, EXD2,
CGGBP1, RAB2A, MEX3C, TM9SF2, ZNF112, ZNF613, ANKRD13C, ZNF146, URI1, MIA2, UBE2H, ZNF30, TMEM260, FSBP, SLC39A6, ZKSCAN7, MMAA, MSANTD4, TMX3, ZSCAN21, TRIM13, USP46, BTBD7, GALNT10, ZBTB11,
ARMC2, AADAT, N4BP1, SPAST, B3GALNT1, GPBP1L1, PPP1R15B, CFAP97, LATS1, ZNF134, RNF41, ZMYND11, SLC38A2, CMTR2, MAP9, XPOT, SENP6, SMO, ZNF420, MTDH, EXTL2, EDIL3, SLC9D1, IARS1, EFCAB10,
TRMT13, ZNF827, DAAM1, ODR4, ZMPSTE24, ADSS2, ZNF140, ZNF329, SERPINH1, GSPT2, GSK3B, SEL1L, EDEM3, CD164, DESI2, VPS36, TRIM4, SLC35A5, ZBTB33, ZNF770, RHBDD1, KMT5B, PXK, DNAJC10, FAR1,
FBXO11, MACO1, AMMECR1L, RALGAPB, SPTLC1, MMGT1, PCDHGA10, TMEM168, ARB2A, TMEM41A, KCNT2, FZD6, ATXN7L3B, FECH, GPX8, ZNF155, IMPACT, MAP4K5, SLC1A5, YTHDF3, ATPSCKMT, NARS1, MIA3, ZNF615, HERPUD1,
THNSL1, ROR1, HYCC1, ASNS, RPS6KA2, UBE3A, TRAPPC11, LEMD3, SCYL2, BMS1P16, ZNF425, ZNF24, UTP14C, ZMYM5, WWP1, HGSNAT, PRKACB, FYTTD1, DDI2, ZC2HC1A, MBLAC2, TMEM184C, CDC42BPA, FEM1B, SLC22A16,
POGK, TBCEL, FAM171B, RNF19A, MYNN, C21orf140, GCC1, KIAA0232, ZNF181, CDH11, MFAP3, ZNF45, ZKSCAN1, PABIR1, ZNF597, RNF139, PHLDB2, SLC26A2, TMED10, VPS26B, TAS2R14, PIK3CA, FPGT, PHF20L1, SMARCAD1,
TMEM181, FNDC3B, ZFP69B, PSAT1, PAFAH1B1, CXXC5, SOS1, DYM, RNF103, TM9SF3, BAMBI, GNAQ, ZNF658B, KIDINS220, WASL, CCDC6, IDE, ZNF354C, KLHL20, JKAMP, ZNF41, S100PBP, DCAF17, ZBTB26, RP11-546B8.3,
CAMSAP2, KLF6, CYP2R1, MAN1A2, ICE1, DCAF10, RAB10, ZNF81, SLC30A5, SLC9A6, CLCN3, TASOR2, LYSMD1, MARCHF6, AC109829.1, KLHL27, SUMF2, DICER1, SRGAP2B, ZNF671, CASD1, ZNF391, CCDC186, KPNA3, SMAD4,
ZNF449, RP11-835E18.4, PCDHB15, TMEM167B, UBFD1, CCNT2, LRRC8D, DNAJB4, KAT14, MRPS31P5, FN1, TM2D3, TNKS2, NFE2L2, ATF6, ZKSCAN2, TBC1D19, RIMOC1, SYNC, TMEM267, HMG20A, RP11-113D6.10, ZNF154, RNF217, ARMCX2,
KLHL42, TRIM45, NAPEPLD, ZNF624, SPECC1L, AFAP1, ZNF354A, ATF2, CMTM6, BIVM, RP11-795F19.5, ALDH1L2, BEND6, ZNF507, SLC6A9, PTAR1, RNF170, ZNF25, ZNF84, PNPLA8, LONRF1, HIF1A, DCUN1D4, PLEKHA8, TMEM117,
FHIP2A, ZNF569, ZNF518A, CHD9, ZNF816, ZBED5, ZBTB6, NCKAP1, KBTBD7, PLPP6, ZBTB14, ZHX1, LMF1, C6orf120, BCAT1, VEZT, SPRED1, ME1, COL1A2, LARS1, DPY19L4, ZNF12, BGN, CEP290, ANKRD50

Transcription factor: ZNF285 (zinc finger protein 285)
